# positive regulation of CREB transcription factor activity (GO:0032793)

Organism: Rattus norvegicus
Source: miEAA, GO Annotations indirect mature

microRNAs (4):
- rno-miR-150-5p
- rno-miR-203a-3p
- rno-miR-29a-3p
- rno-miR-29b-3p
